chordoid glioma
Rattus norvegicus, Rat Genome Database disease ontology annotations

A high grade glioma that is characterized by the presence of epithelioid cells which express GFAP, and mucinous stroma which contains lymphoplasmacytic infiltrates.

Identifier: DOID:3774
Synonyms: chordoid glioma of 3rd ventricle; chordoid glioma of third ventricle; third ventricle chordoid glioma
Parent terms: is a brain glioma; is a cerebral ventricle cancer
Evidence codes: ISO sequence orthology

Genes annotated directly (1):
- Prkca (protein kinase C, alpha): ISO PMID:29476136
